Nuclear translocator
Homo sapiens, Harmonizome dataset InterPro Predicted Protein Domain Annotations

Link: https://www.ebi.ac.uk/interpro/entry/IPR001067
Set type: protein domain
Association: protein-protein domain associations by sequence similarity to domain signatures
Measurement: association by computational motif search

Genes (7):
CLOCK, NPAS2, BMAL2, ARNT, ARNT2, BMAL1, EPAS1
